IkappaB kinase complex
Drosophila melanogaster, Gene Ontology annotations

A trimeric protein complex that phosphorylates inhibitory-kappaB (I-kappaB) proteins. The complex is composed of two kinase subunits (alpha and beta) and a regulatory gamma subunit (also called NEMO). In a resting state, NF-kappaB dimers are bound to inhibitory IKB proteins, sequestering NF-kappaB in the cytoplasm. Phosphorylation of I-kappaB targets I-kappaB for ubiquitination and proteasomal degradation, thus releasing the NF-kappaB dimers, which can translocate to the nucleus to bind DNA and regulate transcription.

Identifier: GO:0008385
Synonyms: heterotrimeric IKK complex; IKK complex; trimeric IKK complex
Parent terms: is a serine/threonine protein kinase complex; part of cytosol
Aspect: cellular component
Evidence codes: IBA biological aspect of ancestor

Genes annotated directly (1):
- IKKbeta (I-kappaB kinase beta): part of, IBA
